# PMC7596222 F4

Organism: Homo sapiens
Source: Enrichr library PFOCR Pathways 2023
Set type: genes read from a pathway figure of a published paper
Resource: https://pfocr.wikipathways.org/

Genes (12):
APC BDNF EGF FGF2 FRS2 GAB1 LRP6 PTCH1 SHH SMAD1 SMAD5 SMO

Study: PMC7596222
